OVOL2 (ovo like zinc finger 2)
Homo sapiens, ChEA3, GTEx co-expression library

Content: the 300 genes whose expression follows the factor's most closely across GTEx samples

Co-expressed genes (300):
KDF1, SPINT1-AS1, AP1M2, ELMO3, ESRP1, SPINT1, GRHL2, CRB3, C1orf210, CDH1, NHSL3, SH2D3A, ARHGEF5, PRSS8, ESRP2, PRRG2, CHMP4C, SACK1F, GGT6, CBLC, MYO5B, CAMSAP3, GRB7, CTNND1, IRF6,
STAP2, KLK11, EPHB3, RAB25, STX19, CDC42BPG, IL17RE, VAMP8, MST1R, PROM2, EPN3, RDH13, INAVA, CDCP1, KRTCAP3, MAPK13, SACK1H, BAIAP2L1, KLF5, SDR42E1, ARHGEF35, RAB27B, CCDC120, SCNN1A, LLGL2,
OCLN, PKP3, LSR, PLPP2, DEGS2, TMEM238, C6orf132, ERBB2, LARGE2, GALNT3, PTPRF, ZNF57, LAD1, F11R, NECTIN4, PAK4, C19orf33, CWH43, MAL2, VAV3, SGPL1, CXADR, JUP, REEP4, ZNF440,
MYCL, IGSF3, IL20RA, CLDN4, EPS8L2, ACVR1B, LYPD6B, LAMB3, MARVELD2, C1orf116, ERBB3, PGAP2, SPINT2, EDARADD, CELSR1, RASSF7, ARHGEF19, CDS1, RNF43, BICDL2, PDCD4, PPFIBP2, ST14, CERS3, RAPGEFL1,
STK24, PTK6, TNK1, TFAP2C, NIPAL1, OR2A7, EFNA4, TACSTD2, BNIPL, ZBTB7B, TRIM29, PHLDB3, QARS, FOXQ1, APH1A, SACK1G, CAPN1, TMPRSS13, LRRC1, TFAP2A, RASSF10, LIPH, F2RL1, SDCBP2, CCDC186,
GSTO2, RNF39, CGN, ZNF750, DDR1, GJB5, TUFT1, EVPL, RBBP8NL, GJB3, TJP3, IRX3, GPR87, SCAMP2, VWA2, SDC1, CARD14, SACK1B, TMED3, C3orf52, IL36R, PERP, IRX2, EPHX3, CAPNS2,
MARK2, LRBA, PPP1R13L, TMEM254, CASZ1, TNS4, SYTL1, IQANK1, TLCD3A, IL20RB, PGLYRP3, KLF3, FHDC1, GRHL1, SLC35F2, CYP2R1, DHX32, ANO9, ZDHHC5, COASY, DSP, CA13, COL17A1, RDH12, ADGRF4,
TINCR, TP63, SERPINB5, PGAP3, ELL3, TMEM184A, TMEM79, RHBDL2, GLTP, VANGL2, CTNNBIP1, SIPA1L3, SACK1C, ALDH3B2, SLC22A23, RCC2, SLC39A2, TMC4, ARRDC1, PARD6G, DAPL1, KLC3, SULT2B1, SPPL3, ATP2C2-AS1,
ANKRD22, TMEM134, ZBTB7C, APRT, ATP2C2, BAIAP2, LYPD3, MIR200CHG, SDR16C5, TGM5, OVOL1, SBSN, RHOV, EIF6, KRT80, GPRIN2, IL18, C9orf152, EHF, GPBP1L1, DNMBP, POF1B, RARG, SPTSSB, TOP6BL,
DSC3, ZDHHC13, PKP1, PLEKHN1, LINC01876, RPS6KB2, EXPH5, IRX4, ARHGEF16, SDR9C7, TET3, AFDN, EPS8L1, PRSS16, SGPP2, SH3YL1, GTF3C2, PCDH1, LINC02560, OSBPL2, RAB11A, PLA2G4F, IGSF9, PIGN, ALS2CL,
EPHA1, GFUS, NCCRP1, SUDS3, ABHD17C, PRR15L, LRATD2, B3GNT3, DUOXA1, GATA3, HES2, NIPAL2, HS3ST6, RIPK4, SCRIB, IFFO1, KLK8, RREB1, XKRX, RASEF, FXYD3, FOXN1, SCNN1G, FAAH2, OVOL1-AS1,
MICALL1, RAB40C, HOPX, DUOX1, COQ4, ARHGAP32, EZR, CYP4F22, MAP3K1, ARFIP2, KRTDAP, FAM110A, CA12, LPIN3, HOOK1, MPZL3, SLC25A5, ACER1, MIR205HG, NIPAL4, RPL18, DMKN, PIK3C2G, KRT23, ETV3
